Warburg micro syndrome 2
Caenorhabditis elegans, Alliance of Genome Resources disease annotations

A Warburg micro syndrome that has material basis in autosomal recessive inheritance of homozygous or compound heterozygous mutation in the RAB3GAP2 gene on chromosome 1q41.

Identifier: DOID:0110717
Synonyms: MICRO SYNDROME 2; WARBM2
Parent terms: is a Warburg micro syndrome
Evidence codes: IEA electronic annotation

Associated genes (1):
- rbg-2 (Rab3 GTPase-activating protein regulatory subunit): implicated via orthology, IEA based on RAB3GAP2 (Hsa)
